# fatty-acyl-CoA binding

Organism: Aspergillus nidulans FGSC A4
Source: Gene Ontology annotations
Aspect: molecular function
Evidence codes: IBA biological aspect of ancestor; IEA electronic annotation

Binding to a fatty-acyl-CoA, any derivative of coenzyme A in which the sulfhydryl group is in thiolester linkage with a fatty acyl group.

Genes annotated directly (3):
- ANIA_01062 (acyl-CoA-binding domain-containing protein): enables, IBA; IEA
- ANIA_02762 (acyl-CoA dehydrogenase): enables, IBA
- ANIA_05904 (uncharacterized protein): enables, IEA

Identifier: GO:0000062
Synonyms: fatty-acyl-coenzyme A binding
Parent terms: is a acyl-CoA binding; is a fatty acid derivative binding
Child terms with annotated genes: long-chain fatty acyl-CoA binding (1)
